# BRMS1-SIN3-HDAC complex

Organism: Homo sapiens
Source: Harmonizome dataset CORUM Protein Complexes
Set type: protein complex
Association: protein-protein complex associations from curated complexes
Measurement: association by literature curation

Genes (8):
- SIN3A (SIN3 transcription regulator family member A)
- BRMS1 (BRMS1 transcriptional repressor and anoikis regulator)
- SAP30 (Sin3A associated protein 30)
- HDAC2 (histone deacetylase 2)
- HDAC1 (histone deacetylase 1)
- RBBP4 (RB binding protein 4, chromatin remodeling factor)
- RBBP7 (RB binding protein 7, chromatin remodeling factor)
- SIN3B (SIN3 transcription regulator family member B)

Link: http://mips.helmholtz-muenchen.de/genre/proj/corum/complexdetails.html?id=696
